Set: GOMF_L_AMINO_ACID_N_ACETYLTRANSFERASE_ACTIVITY
Species: Homo sapiens
Database: MSigDB 2026.2.Hs, GO molecular function
Description: L-amino-acid N-acetyltransferase activity
Exact source: GO:0140085

Members (11):
KAT2B, ASPNAT, GLYATL1B, NAGS, ATAT1, GLYATL1, NAT16, NAT8, NAT8B, EP300, ESCO2
